ribosome binding
Dictyostelium discoideum, Gene Ontology annotations

Binding to a ribosome.

Identifier: GO:0043022
Parent terms: is a ribonucleoprotein complex binding
Child terms with annotated genes: ribosomal large subunit binding (7); ribosomal small subunit binding (5); mitochondrial ribosome binding (2)
Aspect: molecular function
Evidence codes: IBA biological aspect of ancestor; IEA electronic annotation; ISS sequence or structural similarity

Genes annotated directly (2):
- DDB_G0279487 (GCN1-like protein): enables, ISS
- srp72 (signal recognition particle 72 kDa subunit): contributes to, IBA

Genes annotated directly: enables, IEA (7):
DDB_G0268758, DDB_G0276843, DDB_G0278471, eIF3s12, eif5a, eIF6, guf1

Genes annotated directly: enables, IBA (6):
eftud1, DDB_G0275581, eIF2s1, cinC, sec61a, efbA

Genes annotated directly: enables, IEA; IBA (4):
DDB_G0278179 DDB_G0285529 DDB_G0285531 gpbB

Further genes annotated to more specific terms (10):
abcE1, DDB_G0268518, DDB_G0288609, DDB_G0289583, DDB_G0293938, denr, eIF1, nmd3, rnf160, upf1
